Organism: Homo sapiens
Source: Enrichr library BioPlex 2017
Set type: proteins that physically interact with the named protein or belong to its complex
Resource: http://bioplex.hms.harvard.edu/

Genes (14):
ARHGAP22, PPP3R1, MECP2, TRIM44, GSK3A, ZBTB48, CROCC, RPL18A, RCAN1, ARIH1, ZC3HC1, CCDC59, RRP8, PPP3CC

Gene set: SRBD1
